Organism: Candidozyma auris
Source: Gene Ontology annotations
Aspect: biological process
Evidence codes: IEA electronic annotation

Genes annotated directly (1):
- B9J08_000587: acts upstream of or within, IEA

Further genes annotated to more specific terms (5):
B9J08_002203, B9J08_000492, B9J08_001082, B9J08_004241, B9J08_000067

GO term: cytogamy
A reproductive process in a single-celled organism in which the cytoplasm of two mating cells fuse, resulting in the formation of a single cell containing the combined cellular contents.
Identifier: GO:0000755
Parent terms: is a reproductive process in single-celled organism; is a cell-cell fusion; part of conjugation with cellular fusion
Child terms with annotated genes: mating projection actin fusion focus assembly (4); protein transport to mating projection actin fusion focus (1)
